# PMC9936149-Table 1.docx-0-PIK3CB PIK3CB

Organism: Homo sapiens
Source: Enrichr library Rummagene kinases
Set type: gene sets mined from supplementary tables of open-access papers
Resource: https://rummagene.com/

Genes (101):
- COP1 (COP1 E3 ubiquitin ligase)
- KMT5A (lysine methyltransferase 5A)
- PIK3CD (phosphatidylinositol-4,5-bisphosphate 3-kinase catalytic subunit delta)
- PIK3CG (phosphatidylinositol-4,5-bisphosphate 3-kinase catalytic subunit gamma)
- PIK3R1 (phosphoinositide-3-kinase regulatory subunit 1)
- PIK3R2 (phosphoinositide-3-kinase regulatory subunit 2)
- PIK3R3 (phosphoinositide-3-kinase regulatory subunit 3)
- PIM1 (Pim-1 proto-oncogene, serine/threonine kinase)
- PLCG2 (phospholipase C gamma 2)
- PLK1 (polo like kinase 1)
- PLK2 (polo like kinase 2)
- PMAIP1 (phorbol-12-myristate-13-acetate-induced protein 1)
- PMS1 (PMS1 homolog 1, mismatch repair system component)
- PMS2 (PMS1 homolog 2, mismatch repair system component)
- PNRC1 (proline rich nuclear receptor coactivator 1)
- POLD1 (DNA polymerase delta 1, catalytic subunit)
- POLE (DNA polymerase epsilon, catalytic subunit)
- PPARG (peroxisome proliferator activated receptor gamma)
- PPM1D (protein phosphatase, Mg2+/Mn2+ dependent 1D)
- PPP2R1A (protein phosphatase 2 scaffold subunit Aalpha)
- PPP4R2 (protein phosphatase 4 regulatory subunit 2)
- PPP6C (protein phosphatase 6 catalytic subunit)
- PRDM1 (PR/SET domain 1)
- PRDM14 (PR/SET domain 14)
- PREX2 (phosphatidylinositol-3,4,5-trisphosphate dependent Rac exchange factor 2)
- PRKAR1A (protein kinase cAMP-dependent type I regulatory subunit alpha)
- PRKCE (protein kinase C epsilon)
- PRKCG (protein kinase C gamma)
- PRKCI (protein kinase C iota)
- PRKD1 (protein kinase D1)
- PRKDC (protein kinase, DNA-activated, catalytic subunit)
- PRRT2 (proline rich transmembrane protein 2)
- PRSS8 (serine protease 8)
- PTCH1 (patched 1)
- PTEN (phosphatase and tensin homolog)
- PTK2 (protein tyrosine kinase 2)
- PTP4A1 (protein tyrosine phosphatase 4A1)
- PTPN11 (protein tyrosine phosphatase non-receptor type 11)
- PTPRD (protein tyrosine phosphatase receptor type D)
- PTPRS (protein tyrosine phosphatase receptor type S)
- PTPRT (protein tyrosine phosphatase receptor type T)
- QKI (QKI, KH domain containing RNA binding)
- RAB35 (RAB35, member RAS oncogene family)
- RAC1 (Rac family small GTPase 1)
- RAC2 (Rac family small GTPase 2)
- RAD21 (RAD21 cohesin complex component)
- RAD50 (RAD50 double strand break repair protein)
- RAD51 (RAD51 recombinase)
- RAD51B (RAD51 paralog B)
- RAD51C (RAD51 paralog C)
- RAD51D (RAD51 paralog D)
- RAD52 (RAD52 DNA repair protein)
- RAD54L (RAD54 like)
- RAF1 (Raf-1 proto-oncogene, serine/threonine kinase)
- RANBP2 (RAN binding protein 2)
- RARA (retinoic acid receptor alpha)
- RARB (retinoic acid receptor beta)
- RASA1 (RAS p21 protein activator 1)
- RASSF1 (Ras association domain family member 1)
- RASSF8 (Ras association domain family member 8)
- RB1 (RB transcriptional corepressor 1)
- RBM10 (RNA binding motif protein 10)
- RECQL (RecQ like helicase)
- RECQL4 (RecQ like helicase 4)
- REL (REL proto-oncogene, NF-kB subunit)
- RET (ret proto-oncogene)
- RHBDF2 (rhomboid 5 homolog 2)
- RHEB (Ras homolog, mTORC1 binding)
- RHOA (ras homolog family member A)
- RICTOR (RPTOR independent companion of MTOR complex 2)
- RIT1 (Ras like without CAAX 1)
- RNF43 (ring finger protein 43)
- ROCK1 (Rho associated coiled-coil containing protein kinase 1)
- ROS1 (ROS proto-oncogene 1, receptor tyrosine kinase)
- RPS6KA1 (ribosomal protein S6 kinase A1)
- RPS6KA4 (ribosomal protein S6 kinase A4)
- RPS6KB1 (ribosomal protein S6 kinase B1)
- RPS6KB2 (ribosomal protein S6 kinase B2)
- RPTOR (regulatory associated protein of MTOR complex 1)
- RRAGC (Ras related GTP binding C)
- RRAS (RAS related)
- RRAS2 (RAS related 2)
- RRM1 (ribonucleotide reductase catalytic subunit M1)
- RTEL1 (regulator of telomere elongation helicase 1)
- RUNX1 (RUNX family transcription factor 1)
- RUNX1T1 (RUNX1 partner transcriptional co-repressor 1)
- RUNX2 (RUNX family transcription factor 2)
- RXRA (retinoid X receptor alpha)
- RYBP (RING1 and YY1 binding protein)
- SDHA (succinate dehydrogenase complex flavoprotein subunit A)
- SDHAF2 (succinate dehydrogenase complex assembly factor 2)
- SDHB (succinate dehydrogenase complex iron sulfur subunit B)
- SDHC (succinate dehydrogenase complex subunit C)
- SDHD (succinate dehydrogenase complex subunit D)
- SESN1 (sestrin 1)
- SESN2 (sestrin 2)
- SESN3 (sestrin 3)
- SETD2 (SET domain containing 2, histone lysine methyltransferase)
- SF3B1 (splicing factor 3b subunit 1)
- SH2B3 (SH2B adaptor protein 3)
- SH2D1A (SH2 domain containing 1A)

Study: PMC9936149
